microRNA set: K48-linked deubiquitinase activity (GO:1990380)
Species: Mus musculus
Database: miEAA, GO Annotations indirect mature

microRNAs (53):
- mmu-let-7b-5p
- mmu-miR-1195
- mmu-miR-1199-5p
- mmu-miR-129-1-3p
- mmu-miR-129-2-3p
- mmu-miR-129-5p
- mmu-miR-136-5p
- mmu-miR-149-5p
- mmu-miR-17-5p
- mmu-miR-181a-5p
- mmu-miR-1896
- mmu-miR-1954
- mmu-miR-1960
- mmu-miR-203-3p
- mmu-miR-218-5p
- mmu-miR-223-3p
- mmu-miR-24-3p
- mmu-miR-297b-3p
- mmu-miR-301b-3p
- mmu-miR-302c-3p
- mmu-miR-3064-5p
- mmu-miR-3085-3p
- mmu-miR-3089-5p
- mmu-miR-3106-5p
- mmu-miR-324-3p
- mmu-miR-329-3p
- mmu-miR-340-5p
- mmu-miR-346-5p
- mmu-miR-34b-5p
- mmu-miR-362-3p
- mmu-miR-362-5p
- mmu-miR-384-3p
- mmu-miR-425-5p
- mmu-miR-466a-3p
- mmu-miR-466d-3p
- mmu-miR-466e-3p
- mmu-miR-466f-3p
- mmu-miR-466i-3p
- mmu-miR-466m-3p
- mmu-miR-466n-3p
- mmu-miR-466o-3p
- mmu-miR-466q
- mmu-miR-467g
- mmu-miR-5104
- mmu-miR-541-5p
- mmu-miR-546
- mmu-miR-590-3p
- mmu-miR-669f-3p
- mmu-miR-669m-3p
- mmu-miR-669n
- mmu-miR-694
- mmu-miR-758-3p
- mmu-miR-9-5p
